ELF3 (E74 like ETS transcription factor 3)
Homo sapiens, ChEA3 tissue library, adipose

Content: genes co-expressed with the factor in samples of this tissue

Co-expressed genes (300):
REG3A, CTRL, TMED6, FXYD2, LEFTY1, F11, CFTR, PRSS3P1, BICDL2, TRPV6, ALDOB, PRSS3P5, CHGA, OLFM4, PRSS2, GUCA1C, SLC30A2, GJB1, SST, TMPRSS2, SLC39A5, RBPJL, CTRC, SERPINA4, AQP12A,
PNLIPRP1, SPINK1, CELP, GCG, KLK1, REG1CP, GP2, PRSS3P2, REG1A, SYCN, CEL, AQP12B, PRSS1, BHLHA15, RP11-331F4.4, PNLIPRP2, INS, REG1B, REG3G, PNLIP, CLPS, CELA3A, CTRB2, PLA2G1B, CTRB1,
CELA2A, CLDN10, CELA3B, IL22RA1, PTF1A, CUZD1, SERPINI2, CPA1, AMY2A, CPA2, KIF12, CELA2B, AQP8, KIRREL2, CD24, IAPP, AKR7A3, GNMT, PDIA2, TMEM125, FOXA3, CPB1, OVOL2, PPY, SERPINA3,
VTCN1, GSTA2, GATM, GLS2, NR0B2, HPN, GOLT1A, TMED11P, FGL1, KCNK16, CASR, PRR15L, FAAH2, ITIH4, G6PC2, DPEP1, RAP1GAP, PRSS8, TTR, CLDN4, AMBP, MNX1, EPCAM, SFRP5, CRYBA2,
RP11-569D9.5, BSPRY, BRSK2, SCGB2A1, CLDN3, CAMSAP3, CRB3, TMEM52, UGT2B15, RNF186, RP11-709P2.1, RP11-407N17.3, KCNJ16, RP11-468N14.5, CFC1, KDF1, CDH1, CHRM3, HGD, AC068831.17, TACSTD2, MFSD6L, SPINT1, FAM3B, ARSL,
PROM1, FGFR3, ALB, ERICH5, LLGL2, MYLK2, KRTCAP3, RORC, LARGE2, ELMO3, KIF1A, RP11-680E19.2, CTNND2, SLC43A1, PRODH2, TM4SF4, CBLC, SMIM22, SERPINA6, RHOV, GC, NPHS1, NRTN, RAB25, SLC35F3,
SLC30A8, IMPA2, TECPR1, ARHGDIG, EPO, AC243734.1, PRSS16, AP1M2, RHOXF1P1, REG4, TPRN, ELAPOR1, WNK2, CDX2, UGT2A3, HNF4G, ERP27, SPSB4, ANKRD22, HABP2, PAIP2B, GRB7, PKHD1, ABCC8, NKX6-1,
MT1H, KRT8, HNF1A, RP4-809F18.1, LAD1, SCML2P1, EGF, SHISAL2B, ERO1B, UNC5CL, KCNJ11, MAT1A, TRIM50, NPM2, CLDN7, RBP1, RP11-206P5.2, ZNF710, GGT6, SYT6, COMTD1, PRSS3, PGGHG, SPTBN2, RIPK4,
C1orf210, SCTR, ENTREP2, RHOXF1P3, PDX1, HOMER2, ESRP2, PCSK1N, MAPK8IP1, TMEM184A, BNIP5, ESRP1, PGBD5, FA2H, HEYL, DERL3, FAM174B, INSM1, RP11-407P18.1, SHC2, RFX6, NEURL3, VGF, TMC4, HTR3A,
CAMK2N2, C10orf120, RBBP8NL, GPRIN2, XBP1, SDHDP1, CHMP4C, CHGB, KCNQ1, LSR, HEPACAM2, EDN3, C1orf116, MT1G, CCDC187, GATA4, ACSM3, CNKSR1, DEFB1, KSR1, SYTL1, CCNO, ZNF98, EHF, RAP1GAP2,
SERPINB1, PPP2R2D, RP5-1187M17.10, CHDH, TBC1D30, RP11-40A7.2, PCP2, SLC38A3, A1CF, CELF3, HOOK1, SPINT2, ATP13A4, SUSD4, CXCL17, SLC44A3, ENKD1, CPLX2, CCDC110, MST1L, ACY3, SOWAHB, SLC4A4, RASSF7, ANO9,
CRACR2B, ILDR1, FOXA2, FFAR1, IRF6, DLG3, SLC38A8, DUSP26, NRG4, TMEM70, NHSL3, TPST2, RP11-420K14.2, SLC38A5, PRSS22, P2RX1, SLC16A12, FBXO2, MTUS2, UCN3, NOB1, SERPINA5, SDCBP2, CEACAM6, DDIT4
